GO term: palmitoyltransferase activity
Species: Xenopus laevis
Database: Gene Ontology annotations
Description: Catalysis of the transfer of a palmitoyl (CH3-[CH2]14-CO-) group to an acceptor molecule.
Identifier: GO:0016409
Parent terms: is a acyltransferase activity, transferring groups other than amino-acyl groups
Child terms with annotated genes: O-palmitoyltransferase activity (4); C-palmitoyltransferase activity (8); protein-cysteine S-palmitoyltransferase activity (30)
Aspect: molecular function
Evidence codes: IEA electronic annotation

Genes annotated directly: enables, IEA (29):
zdhhc23.L, zdhhc17.S, zdhhc3.S, zdhhc21.L, zdhhc6.S, zdhhc9.S, zdhhc15.L, zdhhc12.L, zdhhc14.S, zdhhc20.S, zdhhc24.L, zdhhc2.L, zdhhc7.S, zdhhc7.L, zdhhc9.L, zdhhc1.S, zdhhc8.S, zdhhc17.L, zdhhc16.S, zdhhc4.L, zdhhc2.S, zdhhc3.L, zdhhc13.L, zdhhc20.L, zdhhc6.L,
dnz1.L, zdhhc8.L, zdhhc21.S, zdhhc5.L

Further genes annotated to more specific terms (13):
cpt1al.L, cpt1b.L, cpt2.L, cpt2.S, sptlc1.L, sptlc2.L, sptlc2.S, sptlc3.L, sptlc3.S, sptssa.L, sptssa.S, sptssb.L, ykt6.L
